Gene signatures from one study
Organism: Mus musculus
Source: MSigDB 2026.2.Mm, chemical and genetic perturbations

17 genes: Mup4, Art3, Ctsc, Ubd, Ddx6, Prdx2, Hebp1, Bag2, Mup5, Mug3-ps, Bex4, Thrsp, Rbp4, Mup3, Pcp4, Nat8f2, Psmb5-ps
These are: Genes down-regulated in pyloric atrium with knockout of TFF2. Source: Fig. 2: green.
Set name: BAUS_TFF2_TARGETS_DN

38 genes: Abcg2, Ada, Apoa4, Apoc2, Bcat2, Ccl8, Crip1, Cyp2d9, Defa5, Dgka, Dpep1, Ggt1, Gnb1, Guca2b, H2-K1, H2-K2, H2-T13, Ifit1, Ighm, Igkv4-77, Igkv4-91, Igtp, Irf7, Itln1, Ltb, Ms4a1, Ogfr, Psmb8, Psmb9, Ptpn22, Rbp2, Samhd1, Slc2a2, Slfn2, Tap1, Tff3, Zeb1, Zg16
These are: Genes up-regulated in pyloric atrium with knockout of TFF2. Source: Fig. 2: red.
Set name: BAUS_TFF2_TARGETS_UP

Publication: Baus-Loncar M et al., PMID 16121031
Abstract: BACKGROUND AND AIMS: The gastrointestinal trefoil factor family (TFF1, TFF2, TFF3) peptides are considered to play an important role in maintaining the integrity of the mucosa. The physiological role of TFF2 in the protection of the GI tract was investigated in TFF2 deficiency. METHODS: TFF2-/- mice were generated and differential expression of various genes was assessed by using a mouse expression microarray, quantitative real time PCR, Northern blots or immunohistochemistry. RESULTS: On an mRNA level we found 128 differentially expressed genes. We observed modulation of a number of crucial genes involved in innate and adaptive immunity in the TFF2-/- mice. Expression of proteasomal subunits genes (LMP2, LMP7 and PSMB5) involved in the MHC class I presentation pathway were modulated indicating the formation of immunoproteasomes improving antigen presentation. Expression of one subunit of a transporter (TAP1) responsible for importing degraded antigens into ER was increased, similarly to the BAG2 gene that modulates chaperone activity in ER helping proper loading on MHC class I molecules. Several mouse defensin (cryptdin) genes coding important intestinal microbicidal proteins were up-regulated as a consequence of TFF2 deficiency. Normally moderate expression of TFF3 was highly increased in stomach.
